GO term: G protein-coupled chemoattractant receptor activity
Species: Rattus norvegicus
Database: Gene Ontology annotations
Description: Combining with a chemoattractant and transmitting the signal across the membrane by activating an associated G-protein; promotes the exchange of GDP for GTP on the alpha subunit of a heterotrimeric G-protein complex.
Identifier: GO:0001637
Synonyms: G protein chemoattractant receptor activity; G-protein chemoattractant receptor activity; G-protein coupled chemoattractant receptor activity
Parent terms: is a G protein-coupled receptor activity
Child terms with annotated genes: chemokine receptor activity (30)
Aspect: molecular function
Evidence codes: TAS traceable author statement

Genes annotated directly (1):
- Cmklr1 (chemerin chemokine-like receptor 1): enables, TAS PMID:9425281

Further genes annotated to more specific terms (30):
Ackr1 Ackr2 Ackr3 Ackr4 Ccr1 Ccr10 Ccr1l1 Ccr2 Ccr3 Ccr4 Ccr5 Ccr6 Ccr7 Ccr8 Ccr9 Ccrl2 Cx3cr1 Cxcr1 Cxcr2 Cxcr3 Cxcr4 Cxcr5 Cxcr6 Gpr25 Gpr35
Gpr75 Mas1 Mrgprx1 Mrgprx2 Xcr1
